# Absence of rib

Organism: Homo sapiens
Source: Enrichr library DisGeNET
Set type: genes associated with a disease
Resource: https://www.disgenet.org

Genes (10):
- BMPER (BMP binding endothelial regulator)
- FLI1 (Fli-1 proto-oncogene, ETS transcription factor)
- HES7 (hes family bHLH transcription factor 7)
- PTPN11 (protein tyrosine phosphatase non-receptor type 11)
- ROR2 (ROR family WNT receptor 2)
- SIX6 (SIX homeobox 6)
- SOX2 (SRY-box transcription factor 2)
- TBX6 (T-box transcription factor 6)
- WASHC5 (WASH complex subunit 5)
- WNT3 (Wnt family member 3)
